phlebotomus fever
Homo sapiens, Harmonizome dataset DISEASES Text-mining Gene-Disease Association Evidence Scores

A viral infectious disease that results_in infection, has_material_basis_in Sandfly fever Naples virus, or has_material_basis_in Sandfly fever sicilian virus, which are transmitted_by Phlebotomus papatasi sandfly. The infection has_symptom fever, has_symptom severe frontal headaches, has_symptom muscle ache, has_symptom joint aches, has_symptom flushing of the face, and has_symptom tachycardia. (Human Disease Ontology, DOID_11360)

Set type: disease
Association: gene-disease associations from automated text-mining of biomedical literature
Measurement: association by text-mining

Genes (13):
BZW1, DERA, YJU2B, WARS1, WIPF2, PITX1, MPIG6B, PHLPP1, ERVW-1, GOT1, GOT2, IFNA2, CD79A
